BL1582 (E4F1)
Homo sapiens, Harmonizome dataset NURSA Protein Complexes

Set type: protein complex
Association: protein-protein complex associations by identification of protein in complex recovered using IP-MS
Measurement: protein complex by immuno-precipitation followed by mass spectrometry

Genes (356):
GATAD2B, ACTB, TPR, WTAP, CNOT1, KIF14, SPTAN1, CBX4, RPS13, HCFC1, ACTL6A, RBBP5, CCT6A, TBL3, GATAD2A, MTA2, SIN3A, RPL24, XPOT, CTTNBP2NL, PAFAH1B1, PKM, KARS1, ARHGAP17, ANXA2,
TUBB6, ACTG1, SYMPK, SP1, DDX23, RPLP0, GTF3C5, NUMA1, DDX3X, RPS16, ARHGEF2, LIMS2, RPL6, H2BC10, KPNB1, POP1, EXOSC9, HRNR, DHX15, RPL10A, SCAF4, RPRD2, NOP58, EIF3F, TBC1D20,
XRCC6, EMSY, NHP2, MAD1L1, NFRKB, CDC5L, RRP12, RPL18, CCT8, DCD, PCNA, RPL11, DKC1, RBBP4, SLC4A1AP, CLASP2, TARDBP, MBIP, EPB41L2, DDX17, TRIP13, DSG1, EEF1A2, MYL9, HNRNPK,
RBM15, EEF1D, SYNCRIP, PGK1, RPL4, CLASP1, HNRNPA1, AHNAK, MTCL1, ANXA1, MAP7, FLNB, PPP6R1, EXOSC10, HSP90AA1, PFKP, YEATS2, ELOB, MYH9, DDB1, MYL6, RUVBL1, HNRNPR, SMARCE1, HSPB1,
NAT10, PML, POLD1, INTS4, TUBB4B, EXOSC4, DDX46, SMARCB1, LGALS3, RPL10, KIF23, EHBP1L1, LMNA, MAGED2, CHD4, PCMT1, GTF3C3, EXOSC6, RPS8, TPI1, CCT4, MED14, RPS24, SEC16A, HSD17B4,
RACGAP1, ANKRD28, RPS27A, PHF10, RXRB, MSH6, API5, MATR3, GTF3C1, HDAC1, HNRNPM, HSP90AB1, TUBA1C, HECTD3, PRDX1, SPTBN1, SPON1, HSPA8, RPLP2, RUVBL2, HNRNPF, FLNA, RARS1, TRIM28, LARS1,
NUP153, ALDOA, CIAPIN1, RPL13A, QRICH1, MTREX, EIF4A3, MDC1, TUBB2A, MAPRE1, ALYREF, PAXIP1, HNRNPU, KMT2C, LDHA, TOP2B, ZMYND8, NAP1L4, MLH1, RBMXL1, SMARCA2, NCOA6, H1-3, DNM2, SMARCC2,
DDX21, PTBP1, MYO6, EIF4A2, FASN, RAVER1, HDAC2, ANP32D, TTF2, PCMTD1, UBA1, EBNA1BP2, RPL21, NOP10, RFC3, NOP56, RPL15, BRD7, POLDIP3, QSER1, ACTC1, ENO1, PUF60, WRNIP1, RPS3,
RPS6, DSP, SEC31A, PATL1, C4B, CCAR2, RCN1, NCOA2, GAPDH, PBRM1, HSPA6, CRBN, EFTUD2, HSPA1L, EIF4A1, RBM39, ACTG2, SETD1A, HELLS, ZZZ3, UBR5, WDR5, NDRG1, ACTN4, HSPD1,
ZNF592, SMARCA4, RPL8, GTF3C4, GCN1, EIF4G1, RPS14, PRPF8, CCDC91, CAD, RFX7, HSPA1B, SF3B2, PCBP1, VIM, RIF1, TUBB, TKT, MED4, RBBP7, RPLP1, PSMB3, MKI67, H2AC8, HSPA5,
CCT3, SMARCD1, IARS1, PEBP1, RBM28, HEATR5A, RANGAP1, SNRPE, MYBL2, KHDRBS1, DDX5, EEF1A1, DHX9, CLTC, HSPA2, PRKDC, ASXL2, RPS3A, NPM1, CKAP5, YWHAE, NAP1L1, TRIM21, SRRM2, TCOF1,
U2AF1, SEPHS1, HSPA9, SF3B3, TPM3, DIDO1, DDX50, TOP1, SREBF2, SMARCD2, WNK1, COPG1, RIN1, INTS1, RPL9, RPL23A, TBL1XR1, RPL13, EEF1G, ZMYM2, RFC5, PPIA, PFKM, LIN54, PALLD,
ZNF687, U2AF2, ILF3, RPL19, GTF2I, CNN2, FIP1L1, RFX3, DNAJA1, IQGAP1, STRN, S100A9, PHC3, HNRNPC, PAFAH1B2, SMARCA5, ELF4, RPL7A, PARP1, QKI, RCOR1, UCHL5, RPL31, GTF3C2, NUCLEOLIN,
CPS1, U2SURP, TUBA1B, RFC2, CNOT12, EPRS1, ELOC, KDM1B, SMARCA1, TUBA3E, E4F1, RFC1, SMC1A, DDX52, SNRNP200, MARS1, PCBP2, SMARCC1, TOP2A, SAR1A, KDM1A, MAP4, HSP90B1, RFC4, RPL7,
RPL27, MAPRE3, PWP2, SQSTM1, SRP14, ARID2
